microRNA set: circadian regulation of gene expression (GO:0032922)
Species: Homo sapiens
Database: miEAA, GO Annotations indirect mature

microRNAs (1218):
hsa-let-7a-3p, hsa-let-7a-5p, hsa-let-7b-3p, hsa-let-7b-5p, hsa-let-7c-3p, hsa-let-7c-5p, hsa-let-7d-5p, hsa-let-7e-5p, hsa-let-7f-1-3p, hsa-let-7f-2-3p, hsa-let-7f-5p, hsa-let-7g-3p, hsa-let-7g-5p, hsa-let-7i-3p, hsa-let-7i-5p, hsa-miR-1-3p, hsa-miR-100-3p, hsa-miR-100-5p, hsa-miR-101-3p, hsa-miR-103a-2-5p, hsa-miR-103a-3p, hsa-miR-103b, hsa-miR-106a-3p, hsa-miR-106a-5p, hsa-miR-106b-3p,
hsa-miR-106b-5p, hsa-miR-107, hsa-miR-10a-5p, hsa-miR-10b-3p, hsa-miR-10b-5p, hsa-miR-1178-5p, hsa-miR-1179, hsa-miR-1180-3p, hsa-miR-1180-5p, hsa-miR-1184, hsa-miR-1185-1-3p, hsa-miR-1185-2-3p, hsa-miR-1185-5p, hsa-miR-1193, hsa-miR-1197, hsa-miR-1199-5p, hsa-miR-1200, hsa-miR-1205, hsa-miR-1207-3p, hsa-miR-1207-5p, hsa-miR-122-5p, hsa-miR-1225-3p, hsa-miR-1226-3p, hsa-miR-1226-5p, hsa-miR-1227-3p,
hsa-miR-1227-5p, hsa-miR-1228-3p, hsa-miR-1229-3p, hsa-miR-122b-3p, hsa-miR-1233-3p, hsa-miR-1233-5p, hsa-miR-1234-3p, hsa-miR-1236-3p, hsa-miR-1237-3p, hsa-miR-1238-3p, hsa-miR-124-3p, hsa-miR-1245b-3p, hsa-miR-1246, hsa-miR-1247-3p, hsa-miR-1248, hsa-miR-1249-5p, hsa-miR-1250-3p, hsa-miR-1252-3p, hsa-miR-1252-5p, hsa-miR-1253, hsa-miR-1256, hsa-miR-1258, hsa-miR-125a-3p, hsa-miR-125a-5p, hsa-miR-125b-5p,
hsa-miR-126-3p, hsa-miR-126-5p, hsa-miR-1264, hsa-miR-1265, hsa-miR-1266-3p, hsa-miR-127-5p, hsa-miR-1270, hsa-miR-1271-5p, hsa-miR-1273h-5p, hsa-miR-1275, hsa-miR-1277-3p, hsa-miR-1277-5p, hsa-miR-128-1-5p, hsa-miR-128-2-5p, hsa-miR-128-3p, hsa-miR-1281, hsa-miR-1283, hsa-miR-129-1-3p, hsa-miR-129-2-3p, hsa-miR-129-5p, hsa-miR-1290, hsa-miR-1293, hsa-miR-1294, hsa-miR-1297, hsa-miR-1301-3p,
hsa-miR-1303, hsa-miR-1304-3p, hsa-miR-1305, hsa-miR-1307-3p, hsa-miR-130a-3p, hsa-miR-130b-3p, hsa-miR-130b-5p, hsa-miR-132-3p, hsa-miR-1321, hsa-miR-1323, hsa-miR-133a-3p, hsa-miR-133b, hsa-miR-1343-3p, hsa-miR-1343-5p, hsa-miR-136-3p, hsa-miR-136-5p, hsa-miR-137-3p, hsa-miR-138-2-3p, hsa-miR-138-5p, hsa-miR-140-3p, hsa-miR-141-3p, hsa-miR-141-5p, hsa-miR-142-3p, hsa-miR-142-5p, hsa-miR-144-3p,
hsa-miR-144-5p, hsa-miR-145-5p, hsa-miR-1468-3p, hsa-miR-146b-3p, hsa-miR-1470, hsa-miR-147a, hsa-miR-148a-3p, hsa-miR-148a-5p, hsa-miR-148b-3p, hsa-miR-149-3p, hsa-miR-149-5p, hsa-miR-150-5p, hsa-miR-152-3p, hsa-miR-152-5p, hsa-miR-153-5p, hsa-miR-1539, hsa-miR-154-3p, hsa-miR-154-5p, hsa-miR-155-3p, hsa-miR-155-5p, hsa-miR-15a-5p, hsa-miR-15b-5p, hsa-miR-16-1-3p, hsa-miR-16-2-3p, hsa-miR-16-5p,
hsa-miR-17-3p, hsa-miR-17-5p, hsa-miR-181a-5p, hsa-miR-181b-2-3p, hsa-miR-181b-3p, hsa-miR-181b-5p, hsa-miR-181c-5p, hsa-miR-181d-5p, hsa-miR-182-5p, hsa-miR-1827, hsa-miR-183-3p, hsa-miR-183-5p, hsa-miR-184, hsa-miR-185-3p, hsa-miR-185-5p, hsa-miR-186-3p, hsa-miR-186-5p, hsa-miR-188-5p, hsa-miR-18a-3p, hsa-miR-18a-5p, hsa-miR-18b-5p, hsa-miR-1909-3p, hsa-miR-190a-3p, hsa-miR-191-5p, hsa-miR-1914-3p,
hsa-miR-1914-5p, hsa-miR-1915-3p, hsa-miR-192-5p, hsa-miR-193a-3p, hsa-miR-193b-3p, hsa-miR-194-3p, hsa-miR-195-3p, hsa-miR-195-5p, hsa-miR-196a-5p, hsa-miR-196b-5p, hsa-miR-197-3p, hsa-miR-1972, hsa-miR-1976, hsa-miR-198, hsa-miR-199a-3p, hsa-miR-199a-5p, hsa-miR-199b-3p, hsa-miR-199b-5p, hsa-miR-19a-3p, hsa-miR-19b-3p, hsa-miR-200a-3p, hsa-miR-200b-3p, hsa-miR-200c-3p, hsa-miR-203a-3p, hsa-miR-204-5p,
hsa-miR-205-3p, hsa-miR-2052, hsa-miR-2053, hsa-miR-2054, hsa-miR-208a-3p, hsa-miR-208b-3p, hsa-miR-20a-5p, hsa-miR-20b-5p, hsa-miR-21-3p, hsa-miR-21-5p, hsa-miR-210-3p, hsa-miR-211-3p, hsa-miR-211-5p, hsa-miR-2110, hsa-miR-2113, hsa-miR-2114-5p, hsa-miR-2117, hsa-miR-212-5p, hsa-miR-214-3p, hsa-miR-214-5p, hsa-miR-215-3p, hsa-miR-215-5p, hsa-miR-216a-3p, hsa-miR-216a-5p, hsa-miR-216b-3p,
hsa-miR-217-5p, hsa-miR-218-5p, hsa-miR-22-3p, hsa-miR-221-3p, hsa-miR-222-5p, hsa-miR-223-3p, hsa-miR-223-5p, hsa-miR-2276-5p, hsa-miR-2277-3p, hsa-miR-2277-5p, hsa-miR-2392, hsa-miR-23a-3p, hsa-miR-23a-5p, hsa-miR-23b-3p, hsa-miR-23b-5p, hsa-miR-24-3p, hsa-miR-2467-3p, hsa-miR-2467-5p, hsa-miR-25-3p, hsa-miR-25-5p, hsa-miR-2681-3p, hsa-miR-2681-5p, hsa-miR-26a-1-3p, hsa-miR-26a-2-3p, hsa-miR-26a-5p,
hsa-miR-26b-5p, hsa-miR-27a-3p, hsa-miR-27a-5p, hsa-miR-27b-3p, hsa-miR-27b-5p, hsa-miR-28-3p, hsa-miR-2909, hsa-miR-296-3p, hsa-miR-296-5p, hsa-miR-298, hsa-miR-29a-3p, hsa-miR-29a-5p, hsa-miR-29b-2-5p, hsa-miR-29b-3p, hsa-miR-29c-3p, hsa-miR-300, hsa-miR-302a-3p, hsa-miR-302a-5p, hsa-miR-302b-3p, hsa-miR-302b-5p, hsa-miR-302c-3p, hsa-miR-302c-5p, hsa-miR-302d-3p, hsa-miR-302d-5p, hsa-miR-302e,
hsa-miR-3065-3p, hsa-miR-3065-5p, hsa-miR-3074-3p, hsa-miR-30a-3p, hsa-miR-30a-5p, hsa-miR-30b-3p, hsa-miR-30b-5p, hsa-miR-30c-1-3p, hsa-miR-30c-2-3p, hsa-miR-30c-5p, hsa-miR-30d-3p, hsa-miR-30d-5p, hsa-miR-30e-3p, hsa-miR-30e-5p, hsa-miR-3117-3p, hsa-miR-3120-3p, hsa-miR-3121-3p, hsa-miR-3121-5p, hsa-miR-3122, hsa-miR-3123, hsa-miR-3124-3p, hsa-miR-3124-5p, hsa-miR-3125, hsa-miR-3127-5p, hsa-miR-3129-3p,
hsa-miR-3129-5p, hsa-miR-3130-3p, hsa-miR-3133, hsa-miR-3134, hsa-miR-3135b, hsa-miR-3136-3p, hsa-miR-3140-5p, hsa-miR-3141, hsa-miR-3143, hsa-miR-3148, hsa-miR-3150a-3p, hsa-miR-3150b-3p, hsa-miR-3151-3p, hsa-miR-3151-5p, hsa-miR-3152-5p, hsa-miR-3153, hsa-miR-3154, hsa-miR-3158-5p, hsa-miR-3160-3p, hsa-miR-3160-5p, hsa-miR-3161, hsa-miR-3162-5p, hsa-miR-3163, hsa-miR-3167, hsa-miR-3171,
hsa-miR-3175, hsa-miR-3179, hsa-miR-3180, hsa-miR-3180-3p, hsa-miR-3184-5p, hsa-miR-3186-5p, hsa-miR-3187-3p, hsa-miR-3188, hsa-miR-3189-3p, hsa-miR-3191-5p, hsa-miR-3192-3p, hsa-miR-3194-3p, hsa-miR-3195, hsa-miR-3196, hsa-miR-3199, hsa-miR-32-3p, hsa-miR-32-5p, hsa-miR-3202, hsa-miR-320a-3p, hsa-miR-320b, hsa-miR-320e, hsa-miR-323a-3p, hsa-miR-324-3p, hsa-miR-324-5p, hsa-miR-328-5p,
hsa-miR-329-3p, hsa-miR-329-5p, hsa-miR-330-3p, hsa-miR-331-3p, hsa-miR-335-3p, hsa-miR-335-5p, hsa-miR-338-3p, hsa-miR-33a-3p, hsa-miR-33a-5p, hsa-miR-33b-3p, hsa-miR-33b-5p, hsa-miR-340-5p, hsa-miR-342-3p, hsa-miR-345-3p, hsa-miR-346, hsa-miR-34a-3p, hsa-miR-34a-5p, hsa-miR-34b-3p, hsa-miR-34c-3p, hsa-miR-3529-3p, hsa-miR-3605-5p, hsa-miR-361-5p, hsa-miR-3611, hsa-miR-3612, hsa-miR-3613-3p,
hsa-miR-3613-5p, hsa-miR-3614-5p, hsa-miR-3616-3p, hsa-miR-3617-5p, hsa-miR-3619-3p, hsa-miR-362-3p, hsa-miR-3620-3p, hsa-miR-3622a-3p, hsa-miR-3622a-5p, hsa-miR-3622b-3p, hsa-miR-363-3p, hsa-miR-363-5p, hsa-miR-3646, hsa-miR-3652, hsa-miR-3654, hsa-miR-3660, hsa-miR-3662, hsa-miR-3663-3p, hsa-miR-3664-3p, hsa-miR-3665, hsa-miR-3667-3p, hsa-miR-3668, hsa-miR-367-3p, hsa-miR-3671, hsa-miR-3672,
hsa-miR-3674, hsa-miR-3678-3p, hsa-miR-3679-3p, hsa-miR-3680-3p, hsa-miR-3680-5p, hsa-miR-3681-3p, hsa-miR-3689a-3p, hsa-miR-3689b-3p, hsa-miR-3689c, hsa-miR-3689d, hsa-miR-3692-3p, hsa-miR-370-5p, hsa-miR-372-3p, hsa-miR-373-3p, hsa-miR-374a-5p, hsa-miR-374b-5p, hsa-miR-375-3p, hsa-miR-376a-3p, hsa-miR-376b-3p, hsa-miR-377-3p, hsa-miR-377-5p, hsa-miR-378a-3p, hsa-miR-378a-5p, hsa-miR-378c, hsa-miR-381-3p,
hsa-miR-383-3p, hsa-miR-383-5p, hsa-miR-3907, hsa-miR-3908, hsa-miR-3912-5p, hsa-miR-3913-5p, hsa-miR-3916, hsa-miR-3918, hsa-miR-3920, hsa-miR-3924, hsa-miR-3925-3p, hsa-miR-3925-5p, hsa-miR-3926, hsa-miR-3927-3p, hsa-miR-3929, hsa-miR-3937, hsa-miR-3939, hsa-miR-3941, hsa-miR-3942-3p, hsa-miR-3942-5p, hsa-miR-3943, hsa-miR-3944-5p, hsa-miR-3945, hsa-miR-3973, hsa-miR-3974,
hsa-miR-3975, hsa-miR-3978, hsa-miR-410-3p, hsa-miR-411-5p, hsa-miR-421, hsa-miR-423-3p, hsa-miR-423-5p, hsa-miR-424-3p, hsa-miR-424-5p, hsa-miR-425-3p, hsa-miR-4251, hsa-miR-4260, hsa-miR-4262, hsa-miR-4263, hsa-miR-4265, hsa-miR-4268, hsa-miR-4269, hsa-miR-4270, hsa-miR-4271, hsa-miR-4277, hsa-miR-4279, hsa-miR-4280, hsa-miR-4281, hsa-miR-4282, hsa-miR-4284,
hsa-miR-4287, hsa-miR-429, hsa-miR-4296, hsa-miR-4303, hsa-miR-4305, hsa-miR-4306, hsa-miR-4307, hsa-miR-431-5p, hsa-miR-4310, hsa-miR-4311, hsa-miR-4313, hsa-miR-432-5p, hsa-miR-4320, hsa-miR-4322, hsa-miR-4323, hsa-miR-4324, hsa-miR-4325, hsa-miR-4418, hsa-miR-4420, hsa-miR-4422, hsa-miR-4423-3p, hsa-miR-4426, hsa-miR-4427, hsa-miR-4430, hsa-miR-4433a-3p,
hsa-miR-4434, hsa-miR-4435, hsa-miR-4436b-3p, hsa-miR-4437, hsa-miR-4438, hsa-miR-4441, hsa-miR-4444, hsa-miR-4446-5p, hsa-miR-4448, hsa-miR-4449, hsa-miR-4451, hsa-miR-4452, hsa-miR-4453, hsa-miR-4458, hsa-miR-4462, hsa-miR-4463, hsa-miR-4464, hsa-miR-4465, hsa-miR-4468, hsa-miR-4469, hsa-miR-4470, hsa-miR-4471, hsa-miR-4474-3p, hsa-miR-4474-5p, hsa-miR-4476,
hsa-miR-4477a, hsa-miR-4477b, hsa-miR-4478, hsa-miR-4479, hsa-miR-4483, hsa-miR-4485-5p, hsa-miR-4487, hsa-miR-4494, hsa-miR-4496, hsa-miR-449a, hsa-miR-449b-3p, hsa-miR-449b-5p, hsa-miR-449c-3p, hsa-miR-4500, hsa-miR-4503, hsa-miR-4506, hsa-miR-450a-1-3p, hsa-miR-450a-2-3p, hsa-miR-450b-3p, hsa-miR-450b-5p, hsa-miR-4511, hsa-miR-4514, hsa-miR-4515, hsa-miR-4516, hsa-miR-4519,
hsa-miR-452-3p, hsa-miR-452-5p, hsa-miR-4524a-3p, hsa-miR-4524b-3p, hsa-miR-4525, hsa-miR-4526, hsa-miR-4529-5p, hsa-miR-4530, hsa-miR-4531, hsa-miR-4533, hsa-miR-4534, hsa-miR-4536-3p, hsa-miR-4536-5p, hsa-miR-4538, hsa-miR-454-3p, hsa-miR-4540, hsa-miR-455-3p, hsa-miR-4632-5p, hsa-miR-4634, hsa-miR-4635, hsa-miR-4638-5p, hsa-miR-4641, hsa-miR-4643, hsa-miR-4644, hsa-miR-4645-3p,
hsa-miR-4647, hsa-miR-4648, hsa-miR-4649-3p, hsa-miR-4650-3p, hsa-miR-4651, hsa-miR-4653-3p, hsa-miR-4654, hsa-miR-4655-5p, hsa-miR-4659a-5p, hsa-miR-4659b-5p, hsa-miR-466, hsa-miR-4660, hsa-miR-4662a-5p, hsa-miR-4662b, hsa-miR-4663, hsa-miR-4665-5p, hsa-miR-4666a-3p, hsa-miR-4667-3p, hsa-miR-4667-5p, hsa-miR-4668-3p, hsa-miR-4668-5p, hsa-miR-4670-3p, hsa-miR-4672, hsa-miR-4674, hsa-miR-4675,
hsa-miR-4676-3p, hsa-miR-4677-3p, hsa-miR-4680-3p, hsa-miR-4683, hsa-miR-4684-5p, hsa-miR-4686, hsa-miR-4688, hsa-miR-4690-3p, hsa-miR-4692, hsa-miR-4693-3p, hsa-miR-4694-3p, hsa-miR-4695-3p, hsa-miR-4695-5p, hsa-miR-4698, hsa-miR-4699-3p, hsa-miR-4699-5p, hsa-miR-4700-5p, hsa-miR-4701-5p, hsa-miR-4703-5p, hsa-miR-4704-5p, hsa-miR-4706, hsa-miR-4709-3p, hsa-miR-4710, hsa-miR-4711-5p, hsa-miR-4715-5p,
hsa-miR-4716-5p, hsa-miR-4719, hsa-miR-4721, hsa-miR-4722-3p, hsa-miR-4722-5p, hsa-miR-4723-5p, hsa-miR-4725-5p, hsa-miR-4728-3p, hsa-miR-4728-5p, hsa-miR-4729, hsa-miR-4731-5p, hsa-miR-4733-3p, hsa-miR-4735-3p, hsa-miR-4735-5p, hsa-miR-4736, hsa-miR-4739, hsa-miR-4741, hsa-miR-4742-3p, hsa-miR-4742-5p, hsa-miR-4747-5p, hsa-miR-4748, hsa-miR-4749-5p, hsa-miR-4750-3p, hsa-miR-4753-3p, hsa-miR-4753-5p,
hsa-miR-4755-3p, hsa-miR-4755-5p, hsa-miR-4756-5p, hsa-miR-4760-3p, hsa-miR-4761-3p, hsa-miR-4761-5p, hsa-miR-4762-3p, hsa-miR-4762-5p, hsa-miR-4763-3p, hsa-miR-4766-3p, hsa-miR-4768-3p, hsa-miR-4768-5p, hsa-miR-4769-5p, hsa-miR-4772-3p, hsa-miR-4774-3p, hsa-miR-4775, hsa-miR-4776-3p, hsa-miR-4776-5p, hsa-miR-4778-3p, hsa-miR-4778-5p, hsa-miR-4779, hsa-miR-4781-3p, hsa-miR-4784, hsa-miR-4786-3p, hsa-miR-4786-5p,
hsa-miR-4787-5p, hsa-miR-4789-3p, hsa-miR-4789-5p, hsa-miR-4793-3p, hsa-miR-4795-3p, hsa-miR-4797-5p, hsa-miR-4799-5p, hsa-miR-4802-5p, hsa-miR-4803, hsa-miR-483-3p, hsa-miR-484, hsa-miR-485-3p, hsa-miR-485-5p, hsa-miR-486-3p, hsa-miR-486-5p, hsa-miR-487a-3p, hsa-miR-487a-5p, hsa-miR-487b-5p, hsa-miR-491-3p, hsa-miR-493-3p, hsa-miR-493-5p, hsa-miR-494-3p, hsa-miR-495-3p, hsa-miR-496, hsa-miR-497-3p,
hsa-miR-497-5p, hsa-miR-498-5p, hsa-miR-4999-3p, hsa-miR-499a-5p, hsa-miR-5000-5p, hsa-miR-5002-5p, hsa-miR-5004-3p, hsa-miR-5004-5p, hsa-miR-5006-3p, hsa-miR-5006-5p, hsa-miR-5007-3p, hsa-miR-5007-5p, hsa-miR-501-5p, hsa-miR-5010-3p, hsa-miR-5010-5p, hsa-miR-5011-5p, hsa-miR-504-3p, hsa-miR-504-5p, hsa-miR-5047, hsa-miR-505-3p, hsa-miR-505-5p, hsa-miR-506-5p, hsa-miR-507, hsa-miR-5087, hsa-miR-5089-5p,
hsa-miR-509-3-5p, hsa-miR-509-5p, hsa-miR-5093, hsa-miR-5094, hsa-miR-510-3p, hsa-miR-510-5p, hsa-miR-5100, hsa-miR-512-5p, hsa-miR-513a-5p, hsa-miR-515-3p, hsa-miR-515-5p, hsa-miR-517-5p, hsa-miR-517a-3p, hsa-miR-517b-3p, hsa-miR-517c-3p, hsa-miR-5186, hsa-miR-5187-3p, hsa-miR-5189-3p, hsa-miR-518d-5p, hsa-miR-518e-5p, hsa-miR-518f-5p, hsa-miR-5192, hsa-miR-5194, hsa-miR-5196-5p, hsa-miR-5197-5p,
hsa-miR-519a-3p, hsa-miR-519a-5p, hsa-miR-519b-3p, hsa-miR-519b-5p, hsa-miR-519c-3p, hsa-miR-519c-5p, hsa-miR-519d-3p, hsa-miR-519e-3p, hsa-miR-519e-5p, hsa-miR-520a-3p, hsa-miR-520a-5p, hsa-miR-520b-3p, hsa-miR-520c-3p, hsa-miR-520c-5p, hsa-miR-520d-3p, hsa-miR-520d-5p, hsa-miR-520e-3p, hsa-miR-520f-3p, hsa-miR-520g-3p, hsa-miR-520g-5p, hsa-miR-520h, hsa-miR-522-5p, hsa-miR-523-5p, hsa-miR-524-5p, hsa-miR-525-5p,
hsa-miR-526a-5p, hsa-miR-526b-3p, hsa-miR-526b-5p, hsa-miR-532-3p, hsa-miR-532-5p, hsa-miR-539-3p, hsa-miR-539-5p, hsa-miR-541-3p, hsa-miR-541-5p, hsa-miR-542-5p, hsa-miR-543, hsa-miR-544a, hsa-miR-544b, hsa-miR-545-3p, hsa-miR-545-5p, hsa-miR-548a-3p, hsa-miR-548a-5p, hsa-miR-548aa, hsa-miR-548ab, hsa-miR-548ac, hsa-miR-548ad-5p, hsa-miR-548ae-3p, hsa-miR-548ae-5p, hsa-miR-548ah-3p, hsa-miR-548aj-3p,
hsa-miR-548aj-5p, hsa-miR-548ak, hsa-miR-548am-3p, hsa-miR-548am-5p, hsa-miR-548ap-3p, hsa-miR-548ap-5p, hsa-miR-548aq-3p, hsa-miR-548aq-5p, hsa-miR-548ar-3p, hsa-miR-548ar-5p, hsa-miR-548as-3p, hsa-miR-548as-5p, hsa-miR-548at-3p, hsa-miR-548at-5p, hsa-miR-548au-5p, hsa-miR-548av-3p, hsa-miR-548aw, hsa-miR-548ay-3p, hsa-miR-548ay-5p, hsa-miR-548az-3p, hsa-miR-548az-5p, hsa-miR-548b-5p, hsa-miR-548bb-3p, hsa-miR-548bb-5p, hsa-miR-548c-3p,
hsa-miR-548c-5p, hsa-miR-548d-3p, hsa-miR-548d-5p, hsa-miR-548e-3p, hsa-miR-548e-5p, hsa-miR-548f-3p, hsa-miR-548f-5p, hsa-miR-548g-3p, hsa-miR-548g-5p, hsa-miR-548h-3p, hsa-miR-548h-5p, hsa-miR-548i, hsa-miR-548j-3p, hsa-miR-548j-5p, hsa-miR-548n, hsa-miR-548o-5p, hsa-miR-548p, hsa-miR-548s, hsa-miR-548t-3p, hsa-miR-548t-5p, hsa-miR-548u, hsa-miR-548w, hsa-miR-548x-3p, hsa-miR-548x-5p, hsa-miR-548y,
hsa-miR-548z, hsa-miR-550b-2-5p, hsa-miR-551b-5p, hsa-miR-552-5p, hsa-miR-555, hsa-miR-557, hsa-miR-5571-5p, hsa-miR-5572, hsa-miR-558, hsa-miR-5580-3p, hsa-miR-5582-3p, hsa-miR-5582-5p, hsa-miR-5583-5p, hsa-miR-5584-5p, hsa-miR-5585-3p, hsa-miR-5586-3p, hsa-miR-5588-3p, hsa-miR-559, hsa-miR-5590-3p, hsa-miR-5590-5p, hsa-miR-561-3p, hsa-miR-562, hsa-miR-5680, hsa-miR-5681a, hsa-miR-5683,
hsa-miR-5684, hsa-miR-5685, hsa-miR-5688, hsa-miR-5689, hsa-miR-5690, hsa-miR-5691, hsa-miR-5692a, hsa-miR-5692b, hsa-miR-5692c, hsa-miR-5697, hsa-miR-5698, hsa-miR-5699-5p, hsa-miR-5702, hsa-miR-5703, hsa-miR-571, hsa-miR-574-5p, hsa-miR-576-5p, hsa-miR-577, hsa-miR-578, hsa-miR-580-3p, hsa-miR-580-5p, hsa-miR-581, hsa-miR-582-5p, hsa-miR-584-3p, hsa-miR-588,
hsa-miR-590-3p, hsa-miR-590-5p, hsa-miR-593-5p, hsa-miR-597-3p, hsa-miR-602, hsa-miR-603, hsa-miR-606, hsa-miR-6069, hsa-miR-607, hsa-miR-6073, hsa-miR-6077, hsa-miR-6078, hsa-miR-6079, hsa-miR-608, hsa-miR-6082, hsa-miR-6083, hsa-miR-6085, hsa-miR-6086, hsa-miR-6089, hsa-miR-6124, hsa-miR-6132, hsa-miR-6134, hsa-miR-614, hsa-miR-615-3p, hsa-miR-616-3p,
hsa-miR-6165, hsa-miR-618, hsa-miR-619-5p, hsa-miR-620, hsa-miR-621, hsa-miR-622, hsa-miR-623, hsa-miR-624-3p, hsa-miR-625-5p, hsa-miR-627-5p, hsa-miR-629-5p, hsa-miR-630, hsa-miR-634, hsa-miR-636, hsa-miR-641, hsa-miR-642a-3p, hsa-miR-642a-5p, hsa-miR-642b-3p, hsa-miR-642b-5p, hsa-miR-645, hsa-miR-646, hsa-miR-6499-3p, hsa-miR-650, hsa-miR-6500-3p, hsa-miR-6501-3p,
hsa-miR-6502-3p, hsa-miR-6504-3p, hsa-miR-6505-3p, hsa-miR-6506-5p, hsa-miR-6507-3p, hsa-miR-651-3p, hsa-miR-651-5p, hsa-miR-6511a-3p, hsa-miR-6511b-3p, hsa-miR-6511b-5p, hsa-miR-6513-3p, hsa-miR-6513-5p, hsa-miR-6514-5p, hsa-miR-6515-3p, hsa-miR-6516-5p, hsa-miR-654-5p, hsa-miR-655-5p, hsa-miR-656-3p, hsa-miR-657, hsa-miR-658, hsa-miR-659-3p, hsa-miR-660-5p, hsa-miR-661, hsa-miR-665, hsa-miR-670-3p,
hsa-miR-671-5p, hsa-miR-6715a-3p, hsa-miR-6715b-5p, hsa-miR-6716-5p, hsa-miR-6719-3p, hsa-miR-6721-5p, hsa-miR-6722-3p, hsa-miR-6727-3p, hsa-miR-6728-3p, hsa-miR-6728-5p, hsa-miR-6730-3p, hsa-miR-6730-5p, hsa-miR-6731-5p, hsa-miR-6732-3p, hsa-miR-6732-5p, hsa-miR-6733-5p, hsa-miR-6734-3p, hsa-miR-6734-5p, hsa-miR-6735-3p, hsa-miR-6735-5p, hsa-miR-6738-5p, hsa-miR-6739-5p, hsa-miR-6740-3p, hsa-miR-6740-5p, hsa-miR-6741-3p,
hsa-miR-6742-3p, hsa-miR-6743-3p, hsa-miR-6743-5p, hsa-miR-6745, hsa-miR-6746-5p, hsa-miR-6747-3p, hsa-miR-6748-3p, hsa-miR-6748-5p, hsa-miR-6749-3p, hsa-miR-6750-3p, hsa-miR-6750-5p, hsa-miR-6751-3p, hsa-miR-6752-3p, hsa-miR-6752-5p, hsa-miR-6754-5p, hsa-miR-6756-5p, hsa-miR-6757-3p, hsa-miR-6757-5p, hsa-miR-6759-3p, hsa-miR-6759-5p, hsa-miR-676-5p, hsa-miR-6760-3p, hsa-miR-6762-5p, hsa-miR-6763-5p, hsa-miR-6764-5p,
hsa-miR-6765-3p, hsa-miR-6766-5p, hsa-miR-6768-3p, hsa-miR-6768-5p, hsa-miR-6769a-5p, hsa-miR-6769b-5p, hsa-miR-6770-5p, hsa-miR-6771-5p, hsa-miR-6772-3p, hsa-miR-6776-3p, hsa-miR-6777-5p, hsa-miR-6778-3p, hsa-miR-6778-5p, hsa-miR-6779-5p, hsa-miR-6780a-3p, hsa-miR-6780a-5p, hsa-miR-6782-3p, hsa-miR-6783-3p, hsa-miR-6784-3p, hsa-miR-6784-5p, hsa-miR-6785-5p, hsa-miR-6788-5p, hsa-miR-6790-3p, hsa-miR-6793-3p, hsa-miR-6795-3p,
hsa-miR-6796-5p, hsa-miR-6797-5p, hsa-miR-6799-5p, hsa-miR-6805-3p, hsa-miR-6805-5p, hsa-miR-6807-5p, hsa-miR-6808-5p, hsa-miR-6809-3p, hsa-miR-6811-3p, hsa-miR-6811-5p, hsa-miR-6812-3p, hsa-miR-6813-5p, hsa-miR-6814-5p, hsa-miR-6815-3p, hsa-miR-6816-5p, hsa-miR-6817-3p, hsa-miR-6818-5p, hsa-miR-6821-3p, hsa-miR-6822-5p, hsa-miR-6825-5p, hsa-miR-6826-3p, hsa-miR-6826-5p, hsa-miR-6828-3p, hsa-miR-6828-5p, hsa-miR-6831-5p,
hsa-miR-6832-3p, hsa-miR-6832-5p, hsa-miR-6833-3p, hsa-miR-6834-5p, hsa-miR-6835-3p, hsa-miR-6836-5p, hsa-miR-6838-5p, hsa-miR-6839-3p, hsa-miR-6840-3p, hsa-miR-6842-5p, hsa-miR-6844, hsa-miR-6845-3p, hsa-miR-6845-5p, hsa-miR-6850-3p, hsa-miR-6851-5p, hsa-miR-6852-5p, hsa-miR-6859-5p, hsa-miR-6861-5p, hsa-miR-6862-3p, hsa-miR-6864-3p, hsa-miR-6864-5p, hsa-miR-6865-3p, hsa-miR-6866-3p, hsa-miR-6867-5p, hsa-miR-6868-3p,
hsa-miR-6868-5p, hsa-miR-6870-3p, hsa-miR-6870-5p, hsa-miR-6871-3p, hsa-miR-6871-5p, hsa-miR-6873-3p, hsa-miR-6873-5p, hsa-miR-6875-3p, hsa-miR-6876-5p, hsa-miR-6878-5p, hsa-miR-6879-5p, hsa-miR-6880-5p, hsa-miR-6881-3p, hsa-miR-6882-5p, hsa-miR-6883-5p, hsa-miR-6884-3p, hsa-miR-6884-5p, hsa-miR-6885-5p, hsa-miR-6886-3p, hsa-miR-6889-5p, hsa-miR-6890-3p, hsa-miR-6892-3p, hsa-miR-6893-5p, hsa-miR-6894-5p, hsa-miR-6895-5p,
hsa-miR-7-1-3p, hsa-miR-7-5p, hsa-miR-7106-5p, hsa-miR-7107-5p, hsa-miR-7108-5p, hsa-miR-7109-3p, hsa-miR-7110-3p, hsa-miR-7110-5p, hsa-miR-7111-3p, hsa-miR-7111-5p, hsa-miR-7112-3p, hsa-miR-7113-5p, hsa-miR-7114-3p, hsa-miR-7150, hsa-miR-7151-3p, hsa-miR-7151-5p, hsa-miR-7154-3p, hsa-miR-7155-3p, hsa-miR-7156-3p, hsa-miR-7157-5p, hsa-miR-7159-3p, hsa-miR-7159-5p, hsa-miR-7160-5p, hsa-miR-7161-5p, hsa-miR-7162-3p,
hsa-miR-744-5p, hsa-miR-7515, hsa-miR-758-3p, hsa-miR-760, hsa-miR-765, hsa-miR-766-3p, hsa-miR-766-5p, hsa-miR-767-3p, hsa-miR-769-3p, hsa-miR-769-5p, hsa-miR-7703, hsa-miR-7843-3p, hsa-miR-7843-5p, hsa-miR-7844-5p, hsa-miR-7848-3p, hsa-miR-7849-3p, hsa-miR-7850-5p, hsa-miR-7855-5p, hsa-miR-7856-5p, hsa-miR-7974, hsa-miR-7977, hsa-miR-8052, hsa-miR-8055, hsa-miR-8057, hsa-miR-8059,
hsa-miR-8064, hsa-miR-8075, hsa-miR-8076, hsa-miR-8077, hsa-miR-8081, hsa-miR-8082, hsa-miR-8085, hsa-miR-8086, hsa-miR-8089, hsa-miR-8485, hsa-miR-873-5p, hsa-miR-874-3p, hsa-miR-876-5p, hsa-miR-877-3p, hsa-miR-877-5p, hsa-miR-887-5p, hsa-miR-888-3p, hsa-miR-892c-3p, hsa-miR-9-3p, hsa-miR-9-5p, hsa-miR-924, hsa-miR-92a-2-5p, hsa-miR-92a-3p, hsa-miR-92b-3p, hsa-miR-93-3p,
hsa-miR-93-5p, hsa-miR-936, hsa-miR-937-5p, hsa-miR-938, hsa-miR-939-3p, hsa-miR-939-5p, hsa-miR-940, hsa-miR-941, hsa-miR-942-3p, hsa-miR-942-5p, hsa-miR-943, hsa-miR-95-5p, hsa-miR-9500, hsa-miR-96-5p, hsa-miR-98-3p, hsa-miR-98-5p, hsa-miR-99a-5p, hsa-miR-99b-5p
